Organism: Caenorhabditis elegans
Source: WormBase anatomy annotations

Genes expressed here (3):
- mls-2 (Homeobox protein mls-2): WBPaper00041013
- ptr-10 (SSD domain-containing protein): WBPaper00031917 | enriched, WBPaper00061340
- inx-13 (Innexin): WBPaper00034741 | enriched, WBPaper00061340

Genes expressed here: enriched, WBPaper00061340 (296):
acl-11, aff-1, aqp-2, atf-8, atgp-2, axl-1, BE10.4, bed-3, best-13, blmp-1, bug-1, C01B10.11, C01C10.2, C01F1.5, C02F12.8, C03G6.17, C04A11.1, C06E4.2, C07A9.12, C08G9.2, C09B8.8, C09F12.2, C09F5.1, C11H1.7, C11H1.9,
C17G1.5, C23H3.2, C25E10.5, C26B9.3, C26B9.6, C30F12.5, C38C3.6, C43D7.4, C45E5.1, C49C3.15, C49C8.8, C54F6.12, C54G4.7, cdh-3, ceh-31, cepr-104.2, che-14, clc-2, clc-5, clc-8, clp-10, clp-7, col-177, col-9, col-98,
cutl-21, cutl-24, cutl-28, cyld-1, cyp-29A2, cyp-33A1, D2030.12, dap-1, dbd-14, ddo-3, dhs-3, dhsl-4, dis-3, dma-1, dyf-4, egl-38, exc-1, exc-12, exc-7, F08G12.11, F09C6.11, F10E9.12, F11E6.8, F13E9.11, F13H10.6,
F14D7.2, F16F9.4, F20G2.3, F22B7.1, F26D11.1, F26F12.3, F32A5.4, F33G12.6, F35H8.2, F44D12.6, F46G11.2, F47H4.2, F52C9.5, F53B3.3, F53E4.2, F54C8.6, F54D12.2, F55D12.1, F57G12.2, F58E6.11, F59B2.14, F59F5.7, faah-4, fbxb-2, fbxb-24,
fbxb-36, fbxo-11.2, fem-3, flcn-1, fln-2, flp-15, fmo-2, fmo-4, fox-1, frl-1, gcy-22, gegf-1, gly-3, gmap-2, gmeb-3, gpx-5, grl-1, gst-10, gst-21, gst-28, gst-35, gst-5, H05C05.4, hgap-2, hhat-1,
hhat-2, hil-7, his-48, hot-6, hrg-1, hsp-43, hum-2, ifa-1, ifa-4, ifb-1, inx-12, inx-5, K02E10.6, K02G10.5, K09H11.9, K11G9.5, K12G11.6, kcc-3, kri-1, kup-1, lact-2, let-4, let-653, lfi-1, lgc-27,
lgc-33, lgl-1, lipl-6, lpr-1, lpr-3, lpr-4, lpr-6, lron-14, ltd-1, M03E7.2, M03F8.5, M05B5.3, mab-31, madf-1, magi-1, magu-2, mam-8, marc-4, mca-2, mex-3, mfb-1, mnr-1, moc-6, mom-1, mup-4,
nas-13, nex-3, nhr-126, nhr-183, nhr-221, nhr-23, nhr-49, nhr-55, nhr-56, nhr-58, nhr-61, nhr-91, nlp-16, nlp-57, npr-36, oac-46, obr-2, pac-1, par-3, perm-5, phaf-1, phlp-2, pqn-35, pqn-83, pros-1,
ptr-15, ptr-22, pugs-4, R01H10.4, R03A10.5, R05G6.10, R08A2.5, R09A8.5, R11G1.2, rdy-2, scly-1, sdz-33, sdz-6, sel-7, slt-1, snf-3, spig-1, spp-19, sra-32, srd-54, srg-23, srj-38, srlf-1, srlf-31, sru-27,
srx-18, srx-74, srx-76, str-169, suox-1, swt-2, syx-2, T01C8.2, T02B11.6, T03D8.6, T04C12.11, T04C12.8, T05A7.7, T07F12.1, T10B5.10, T13C2.2, T19C3.4, T19D12.6, T23B3.2, T23F2.3, T25B9.12, T27E9.6, trpa-2, tth-1, ttr-15,
ttr-18, ttr-26, ttr-31, ttr-43, ttr-51, twk-16, txt-17, ugt-55, uig-1, vet-2, W03G11.4, W06A11.1, W07G4.8, W09G12.10, wrk-1, Y110A2AL.4, Y12A6A.1, Y20F4.4, Y22D7AL.6, Y32G9B.1, Y34B4A.4, Y38A10A.11, Y38H6A.5, Y40B10A.9, Y54G2A.11,
Y54G2A.26, Y57E12AR.1, Y69H2.3, Y71F9AL.10, ZC412.10, ZC412.5, ZC449.4, ZC449.5, ZC84.7, zfh-2, zig-8, ZK1128.7, ZK131.11, ZK470.14, ZK546.2, ZK563.2, ZK688.7, ZK856.7, ZK896.5, zmp-5, ztf-1

Structure: OLQshVL
Quadrant outer labial sheath
Identifier: WBbt:0004428
Parent terms: is a OL sheath cell; part of anterior ganglion (post); part of OL quadrant ventral left sensillum
